increased gonad tumor incidence
Mus musculus, Mouse Genome Informatics, Mammalian Phenotype annotations of single-gene genotypes

greater than the expected number of an abnormal rapidly proliferating cells in the testis or ovary, usually in the form of a distinct mass, occurring in a specific population in a given time period

Identifier: MP:0009590
Synonyms: increased gonad tumour incidence
Parent terms: is a increased reproductive system tumor incidence
Child terms with annotated genes: increased testis tumor incidence (15); increased ovary tumor incidence (27)

Genes whose perturbation gives this phenotype (4):
- Fen1 (flap structure specific endonuclease 1): Fen1<tm3.1Bhsh>/Fen1<tm3.1Bhsh> PMID:17589521
- Inha (inhibin alpha): Inha<tm1Bay>/Inha<tm1Bay> PMID:1448148
- Men1 (multiple endocrine neoplasia 1): Men1<tm1Zqw>/Men1<+> PMID:12819299
- Nbn (nibrin): Nbn<tm1Zqw>/Nbn<+> PMID:14612522

Further genes annotated to more specific terms (35):
- Ar (androgen receptor)
- Atad5 (ATPase family, AAA domain containing 5)
- Atm (ataxia telangiectasia mutated)
- Bap1 (Brca1 associated protein 1)
- Ccdc80 (coiled-coil domain containing 80)
- Cdk5rap2 (CDK5 regulatory subunit associated protein 2)
- Cdkn1a (cyclin dependent kinase inhibitor 1A)
- Cdkn1b (cyclin dependent kinase inhibitor 1B)
- Cdkn2c (cyclin dependent kinase inhibitor 2C)
- Cop1 (COP1, E3 ubiquitin ligase)
- Cul9 (cullin 9)
- Dclre1a (DNA cross-link repair 1A)
- Dnd1 (DND microRNA-mediated repression inhibitor 1)
- Fancf (Fanconi anemia, complementation group F)
- Foxo3 (forkhead box O3)
- Fshr (follicle stimulating hormone receptor)
- Fzr1 (fizzy and cell division cycle 20 related 1)
- Helq (helicase, POLQ-like)
- Htatip2 (HIV-1 Tat interactive protein 2)
- Kitl (kit ligand)
- Lats1 (large tumor suppressor)
- Mcm8 (minichromosome maintenance 8 homologous recombination repair factor)
- Mcm9 (minichromosome maintenance 9 homologous recombination repair factor)
- Msh5 (mutS homolog 5)
- Ndrg2 (N-myc downstream regulated gene 2)
- Nr0b1 (nuclear receptor subfamily 0, group B, member 1)
- Pcsk6 (proprotein convertase subtilisin/kexin type 6)
- Rint1 (RAD50 interactor 1)
- Sav1 (salvador family WW domain containing 1)
- Sf1 (splicing factor 1)
- Smad4 (SMAD family member 4)
- Sptbn1 (spectrin beta, non-erythrocytic 1)
- Tom1l2 (target of myb1-like 2 (chicken))
- Trim37 (tripartite motif-containing 37)
- Trp53 (transformation related protein 53)
